Organism: Homo sapiens
Source: Probes & Drugs

Targets (5):
- CYP2C19 (cytochrome P450 family 2 subfamily C member 19): biochemical pActivity 5.0
- CYP2C9 (cytochrome P450 family 2 subfamily C member 9): biochemical pActivity 4.9
- CYP3A4 (cytochrome P450 family 3 subfamily A member 4): biochemical pActivity 6.3
- KDM4E (lysine demethylase 4E): biochemical pActivity 4.4
- MAPT (microtubule associated protein tau): biochemical pActivity 4.9

Compound: PD227581
